Set: 10q11 21q11 23 copy number variation syndrome
Species: Homo sapiens
Database: Harmonizome dataset WikiPathways Pathways 2024
Link: https://www.wikipathways.org/pathways/WP5352.html
Set type: pathway
Association: protein-pathway associations from curated pathways
Measurement: association by literature curation

Genes (60):
- ARHGAP22 (Rho GTPase activating protein 22)
- ATF2 (activating transcription factor 2)
- BAZ1B (bromodomain adjacent to zinc finger domain 1B)
- BCL2 (BCL2 apoptosis regulator)
- BMAL1 (basic helix-loop-helix ARNT like 1)
- BMP2 (bone morphogenetic protein 2)
- BMPR1A (bone morphogenetic protein receptor type 1A)
- BMPR1B (bone morphogenetic protein receptor type 1B)
- C10orf53 (chromosome 10 open reading frame 53)
- C10orf71 (chromosome 10 open reading frame 71)
- CDH1 (cadherin 1)
- CHAT (choline O-acetyltransferase)
- CLOCK (clock circadian regulator)
- CUL5 (cullin 5)
- DDX21 (DExD-box helicase 21)
- DEK (DEK proto-oncogene)
- DLD (dihydrolipoamide dehydrogenase)
- DLST (dihydrolipoamide S-succinyltransferase)
- DRGX (dorsal root ganglia homeobox)
- EIF4ENIF1 (eukaryotic translation initiation factor 4E nuclear import factor 1)
- ELK1 (ETS transcription factor ELK1)
- ELOA (elongin A)
- ERCC5 (ERCC excision repair 5, endonuclease)
- ERCC6 (ERCC excision repair 6, chromatin remodeling factor)
- ERCC8 (ERCC excision repair 8, CSA ubiquitin ligase complex subunit)
- FAM170B (family with sequence similarity 170 member B)
- FRMPD2 (FERM and PDZ domain containing 2)
- GDF5 (growth differentiation factor 5)
- HSF1 (heat shock transcription factor 1)
- HSF4 (heat shock transcription factor 4)
- ITCH (itchy E3 ubiquitin protein ligase)
- JUND (JunD proto-oncogene, AP-1 transcription factor subunit)
- KDM4D (lysine demethylase 4D)
- LRRC18 (leucine rich repeat containing 18)
- MAPK8 (mitogen-activated protein kinase 8)
- MEN1 (menin 1)
- MYBBP1A (MYB binding protein 1a)
- MYO1C (myosin IC)
- NEO1 (neogenin 1)
- NLRP3 (NLR family pyrin domain containing 3)
- NOG (noggin)
- OGDHL (oxoglutarate dehydrogenase L)
- PARG (poly(ADP-ribose) glycohydrolase)
- PCNA (proliferating cell nuclear antigen)
- RGMB (repulsive guidance molecule BMP co-receptor b)
- RIF1 (replication timing regulatory factor 1)
- SF3B1 (splicing factor 3b subunit 1)
- SIRT1 (sirtuin 1)
- SIRT6 (sirtuin 6)
- SLC18A3 (solute carrier family 18 member A3)
- SMAD1 (SMAD family member 1)
- SMAD5 (SMAD family member 5)
- SMAD9 (SMAD family member 9)
- SMARCA5 (SNF2 related chromatin remodeling ATPase 5)
- SMARCB1 (SWI/SNF related BAF chromatin remodeling complex subunit B1)
- SMARCC2 (SWI/SNF related BAF chromatin remodeling complex subunit C2)
- TMEM273 (transmembrane protein 273)
- UVSSA (UV stimulated scaffold protein A)
- VSTM4 (V-set and transmembrane domain containing 4)
- WDFY4 (WDFY family member 4)
